PUM3
Homo sapiens, Enrichr library huMAP

Set type: proteins that physically interact with the named protein or belong to its complex
Resource: http://proteincomplexes.org/

Genes (126):
BOP1, BRIX1, CCDC137, CCDC86, CEBPZ, CHLSN, CTCF, DDX10, DDX18, DDX21, DDX24, DDX27, DDX31, DDX50, DDX54, DDX56, DHX30, DKC1, EBNA1BP2, ESF1, FTSJ3, GAR1, GLYR1, GNL2, GNL3,
GTPBP4, HERC5, HP1BP3, KNOP1, KRI1, KRR1, LARP1, LIN28B, LLPH, MOV10, MRTO4, MYBBP1A, MYEF2, NIFK, NIP7, NKRF, NOC2L, NOC3L, NOL12, NOP16, NOP2, NOP53, NOP56, NOP58, NSA2,
NSD2, NVL, PAK1IP1, PES1, POP1, PPAN, PURA, PWP1, RBM28, RBM34, REXO4, RPF1, RPF2, RPL10A, RPL11, RPL13, RPL13A, RPL14, RPL15, RPL17, RPL18, RPL18A, RPL19, RPL21, RPL23A,
RPL26, RPL26L1, RPL27, RPL28, RPL3, RPL30, RPL31, RPL32, RPL36, RPL4, RPL6, RPL7, RPL7L1, RPL8, RPL9, RPLP0, RPLP1, RPLP2, RPS10, RPS15, RPS15A, RPS16, RPS18, RPS19, RPS23,
RPS24, RPS3, RPS3A, RPS4X, RPS8, RPS9, RRP12, RRP15, RRP8, RRP9, RRS1, RSL1D1, RSL24D1, STAU1, STAU2, SURF6, TENT4B, TTF1, WDR36, XRN2, ZBTB11, ZC3HAV1, ZNF22, ZNF512, ZNF668,
ZNF771
